Organism: Homo sapiens
Source: Gene Ontology annotations
Aspect: molecular function
Evidence codes: IEA electronic annotation; ISS sequence or structural similarity; TAS traceable author statement

Genes annotated directly (2):
- INPP4A (inositol polyphosphate-4-phosphatase type I A): enables, TAS; ISS; IEA
- INPP4B (inositol polyphosphate-4-phosphatase type II B): enables, TAS; ISS; IEA

GO term: inositol-3,4-bisphosphate 4-phosphatase activity
Catalysis of the reaction: 1D-myo-inositol 3,4-bisphosphate + H2O = 1D-myo-inositol 3-phosphate + phosphate.
Identifier: GO:0052828
Parent terms: is a inositol bisphosphate phosphatase activity
